Gene list: Cellular Response to Chemokine (GO:1990869)
Species: Homo sapiens
Database: Enrichr library GO Biological Process 2026
Set type: genes annotated to a Gene Ontology biological process
Resource: http://www.geneontology.org/

Genes (60):
- ACKR3 (atypical chemokine receptor 3)
- ARRB2 (arrestin beta 2)
- CCL1 (C-C motif chemokine ligand 1)
- CCL11 (C-C motif chemokine ligand 11)
- CCL13 (C-C motif chemokine ligand 13)
- CCL14 (C-C motif chemokine ligand 14)
- CCL15 (C-C motif chemokine ligand 15)
- CCL16 (C-C motif chemokine ligand 16)
- CCL18 (C-C motif chemokine ligand 18)
- CCL19 (C-C motif chemokine ligand 19)
- CCL2 (C-C motif chemokine ligand 2)
- CCL21 (C-C motif chemokine ligand 21)
- CCL22 (C-C motif chemokine ligand 22)
- CCL23 (C-C motif chemokine ligand 23)
- CCL24 (C-C motif chemokine ligand 24)
- CCL25 (C-C motif chemokine ligand 25)
- CCL26 (C-C motif chemokine ligand 26)
- CCL3 (C-C motif chemokine ligand 3)
- CCL3L1 (C-C motif chemokine ligand 3 like 1)
- CCL4 (C-C motif chemokine ligand 4)
- CCL4L1 (C-C motif chemokine ligand 4 like 1)
- CCL5 (C-C motif chemokine ligand 5)
- CCL7 (C-C motif chemokine ligand 7)
- CCL8 (C-C motif chemokine ligand 8)
- CCR1 (C-C motif chemokine receptor 1)
- CCR2 (C-C motif chemokine receptor 2)
- CCR3 (C-C motif chemokine receptor 3)
- CX3CL1 (C-X3-C motif chemokine ligand 1)
- CXCL10 (C-X-C motif chemokine ligand 10)
- CXCL11 (C-X-C motif chemokine ligand 11)
- CXCL12 (C-X-C motif chemokine ligand 12)
- CXCL13 (C-X-C motif chemokine ligand 13)
- CXCL17 (C-X-C motif chemokine ligand 17)
- CXCL9 (C-X-C motif chemokine ligand 9)
- DOCK8 (dedicator of cytokinesis 8)
- DUSP1 (dual specificity phosphatase 1)
- FOXC1 (forkhead box C1)
- GNAI1 (G protein subunit alpha i1)
- GPR25 (G protein-coupled receptor 25)
- GPR35 (G protein-coupled receptor 35)
- GPR75 (G protein-coupled receptor 75)
- LRCH1 (leucine rich repeats and calponin homology domain containing 1)
- MAPK1 (mitogen-activated protein kinase 1)
- MAS1 (MAS1 proto-oncogene, G protein-coupled receptor)
- MRGPRX1 (MAS related GPR family member X1)
- MRGPRX2 (MAS related GPR family member X2)
- OXSR1 (oxidative stress responsive kinase 1)
- PTK2B (protein tyrosine kinase 2 beta)
- RHOA (ras homolog family member A)
- RIPOR1 (RHO family interacting cell polarization regulator 1)
- RIPOR2 (RHO family interacting cell polarization regulator 2)
- SH2B3 (SH2B adaptor protein 3)
- SLC12A2 (solute carrier family 12 member 2)
- STK39 (serine/threonine kinase 39)
- TFF2 (trefoil factor 2)
- TTC1 (tetratricopeptide repeat domain 1)
- WNK1 (WNK lysine deficient protein kinase 1)
- XCL1 (X-C motif chemokine ligand 1)
- XCL2 (X-C motif chemokine ligand 2)
- ZC3H12A (zinc finger CCCH-type containing 12A)
